ADAMTS10
Homo sapiens, Harmonizome dataset Pathway Commons Protein-Protein Interactions

ADAM metallopeptidase with thrombospondin type 1 motif, 10. This gene belongs to the ADAMTS (a disintegrin and metalloproteinase domain with thrombospondin type-1 motifs) family of zinc-dependent proteases. ADAMTS proteases are complex secreted enzymes containing a prometalloprotease domain of the reprolysin type attached to an ancillary domain with a highly conserved structure that includes at least one thrombospondin type 1 repeat. They have been demonstrated to have important roles in connective tissue organization, coagulation, inflammation, arthritis, angiogenesis and cell migration. The product of this gene plays a major role in growth and in skin, lens, and heart development. It is also a candidate gene for autosomal recessive Weill-Marchesani syndrome. [provided by RefSeq, Jul 2008] (NCBI Entrez Gene Database, 81794)

Link: http://www.ncbi.nlm.nih.gov/gene/81794
Set type: interacting protein
Association: protein-protein associations from low-throughput or high-throughput protein-protein interaction data
Measurement: association by data aggregation

Genes (9):
ANXA7, B3GLCT, CDKN1A, HMGCL, LAMTOR3, PCYT2, POFUT2, SMN2, TK1
